hepatocyte growth factor binding
Macaca mulatta, Gene Ontology annotations

Binding to a hepatocyte growth factor.

Identifier: GO:0036458
Synonyms: HGF binding
Parent terms: is a growth factor binding
Aspect: molecular function
Evidence codes: IEA electronic annotation

Genes annotated directly (1):
- SRPX2 (sushi repeat containing protein X-linked 2): enables, IEA
